Caspase-4 (CASP4)
Therapeutic Target Database, patented-recorded target

Gene: CASP4
Synonyms: Protease TX; Mih1; ICH2; ICH-2; ICE(rel)-II; ICE and Ced-3 homolog 2; CASP-4
Class: Peptidase
EC number: EC 3.4.22.57
Function: Essential effector of NLRP3 inflammasome-dependent CASP1 activation and IL1B and IL18 secretion in response to non-canonical activators, such as UVB radiation, cholera enterotoxin subunit B and cytosolic LPS. Independently of NLRP3 inflammasome and CASP1, promotes pyroptosis, through GSDMD cleavage and activation, and IL1A, IL18 and HMGB1 release in response to non-canonical inflammasome activators. Plays a crucial role in the restriction of Salmonella typhimurium replication in colonic epithelial cells during infection. In later stages of the infection, LPS from cytosolic Salmonella triggers CASP4 activation, which ultimately results in pyroptosis of infected cells and their extrusion into the gut lumen, as well as in IL18 secretion. Pyroptosis limits bacterial replication, while cytokine secretion promotes the recruitment and activation of immune cells and triggers mucosal inflammation. Involved in LPS-induced IL6 secretion; this activity may not require caspase enzymatic activity. Involved in cell death induced by endoplasmic reticulum stress and by treatment with cytotoxic APP peptides found Alzheimer's patient brains. Activated by direct binding to LPS without the need of an upstream sensor. Does not directly process IL1B. During non-canonical inflammasome activation, cuts CGAS and may play a role in the regulation of antiviral innate immune activation. Inflammatory caspase.

Drugs by highest clinical status
Investigative: casp 4 inhib (inhibitor); M826 (inhibitor)
